Organism: Homo sapiens
Source: Probes & Drugs

Targets (6):
- ALK (ALK receptor tyrosine kinase): biochemical pActivity 8.4
- RET (ret proto-oncogene): biochemical pActivity 7.92
- IRAK1 (interleukin 1 receptor associated kinase 1): biochemical pActivity 7.85
- CLK4 (CDC like kinase 4): biochemical pActivity 7.85
- IRAK4 (interleukin 1 receptor associated kinase 4): biochemical pActivity 6.33
- EML4 (EMAP like 4): cellular pActivity 7.88

Compound: JH-VIII-157-02
